Gene list: Miller Fisher syndrome
Species: Homo sapiens
Database: Enrichr library Rare Diseases AutoRIF ARCHS4 Predictions
Set type: genes associated with a disease
Resource: https://amp.pharm.mssm.edu/geneshot/

Genes (200):
IFNGR2, SLC15A3, TNFAIP2, RAB5C, ANXA11, GRINA, ADAM8, SPHK1, GRAMD1A, LAMP1, CTDSP1, HCLS1, GNAI2, CD274, VASP, GBP2, IL1RN, LRRC25, ARSA, ADORA2A, IRF5, MMP19, MAN2B1, HCK, TGFB1,
NCF2, GAK, TOM1, RIN3, PILRA, IGF2R, CYTH1, SMAP2, TBC1D2B, SIGLEC9, CTSS, GPR84, FCGRT, ARHGEF2, LYN, EMILIN2, LRP10, TNFRSF1B, MX2, ARHGEF11, LITAF, TRAF1, CCRL2, CYBA, GMIP,
NPL, NCF1, HK3, ITGAM, CHST15, RXRA, MVP, OGFR, IL6R, GAA, CTSZ, NUCB1, PIM3, SBNO2, TNIP1, PLEKHO2, ZC3H12A, STX11, ABCD1, RAB35, CTSB, PARP10, RAPGEF1, SIRPA, LGALS9,
AQP9, CD14, TLR2, PFKFB3, MOB3C, CLEC4E, STK40, SH3BP1, CTSD, RHOG, THEMIS2, FURIN, ADGRE2, NFKBIE, NFKB1, EHD1, FTL, FGR, IER3, SIGLEC1, RELB, ELL, NCF1B, TLN1, SQOR,
PPP1R18, PLEKHM2, NCF1C, TICAM1, IL13RA1, NINJ1, CCR1, ITGAX, TMBIM1, TRIM25, MYO1F, FMNL1, HELZ2, C1QC, SRC, ELF4, TLR8, TNFRSF1A, SPI1, TYMP, APOBR, NFAM1, UNC93B1, PTAFR, ARHGAP27,
PIK3R5, TCIRG1, RPS6KA1, ARAP1, ZYX, METRNL, ARRB2, PPM1M, WAS, GRN, CSF2RB, CSF1R, STAT6, EHBP1L1, BCL3, AMPD3, PIK3AP1, RAB7B, LAPTM5, C5AR1, CD4, CCR5, IL17RA, VSIR, PRKCD,
MGAT1, CD68, AOAH, TMEM127, DRAM1, CYTH4, MAP2K3, LILRB2, IFI30, LILRA6, LILRB1, HLA-A, SLC43A2, RNF19B, CYBB, NADK, TAP1, C3AR1, SECTM1, IL10RA, MAPKAPK2, CD163, CHMP4B, PLEKHO1, NFKB2,
ICAM1, EFHD2, AP5B1, CXCL16, NOD2, PSAP, CEBPB, MSC, MAP3K3, SOD2, DHX58, MYO9B, MMP9, HLA-E, ACSL1, ADA2, LILRB3, TYROBP, SLC2A6, STXBP2, PLAUR, TNFRSF14, LILRB4, AP5Z1, OSCAR
